# impaired intellectual development, anterior maxillary protrusion, and strabismus

Organism: Homo sapiens
Source: GenCC gene-disease validity submissions

Genes (1):
- SOBP (sine oculis binding protein homolog): limited (unknown, Labcorp Genetics (formerly Invitae)) PMID:21035105; supportive (autosomal recessive, Orphanet) PMID:17618476 PMID:21035105; limited (autosomal recessive, PanelApp Australia) PMID:21035105; limited (autosomal recessive, G2P) PMID:21035105

Identifier: MONDO:0013353
